Organism: Xenopus laevis
Source: Gene Ontology annotations
Aspect: biological process
Evidence codes: IEA electronic annotation

Genes annotated directly (1):
- ephx2.L: acts upstream of or within, IEA

GO term: epoxide metabolic process
The chemical reactions and pathways involving epoxides, compounds in which an oxygen atom is directly attached to two adjacent or non-adjacent carbon atoms of a carbon chain or ring system; thus cyclic ethers.
Identifier: GO:0097176
Synonyms: epoxide metabolism
Parent terms: is a metabolic process
